Primary peritoneal carcinoma ORPHA:168829
Homo sapiens, Enrichr library Orphanet Augmented 2021

Set type: genes associated with a disease
Resource: http://www.orphadata.org/

Genes (101):
- ARHGAP11A (Rho GTPase activating protein 11A)
- ASPM (assembly factor for spindle microtubules)
- ATAD2 (ATPase family AAA domain containing 2)
- ATAD5 (ATPase family AAA domain containing 5)
- AUNIP (aurora kinase A and ninein interacting protein)
- AURKA (aurora kinase A)
- BIRC5 (baculoviral IAP repeat containing 5)
- BLM (BLM RecQ like helicase)
- BRCA1 (BRCA1 DNA repair associated)
- BRCA2 (BRCA2 DNA repair associated)
- BRIP1 (BRCA1 interacting DNA helicase 1)
- BUB1 (BUB1 mitotic checkpoint serine/threonine kinase)
- BUB1B (BUB1 mitotic checkpoint serine/threonine kinase B)
- CCNA2 (cyclin A2)
- CDC25C (cell division cycle 25C)
- CDC45 (cell division cycle 45)
- CDC6 (cell division cycle 6)
- CDCA2 (cell division cycle associated 2)
- CENPE (centromere protein E)
- CENPF (centromere protein F)
- CENPI (centromere protein I)
- CHAF1B (chromatin assembly factor 1 subunit B)
- CHEK1 (checkpoint kinase 1)
- CIP2A (cellular inhibitor of PP2A)
- CKAP2L (cytoskeleton associated protein 2L)
- CLSPN (claspin)
- DDIAS (DNA damage induced apoptosis suppressor)
- DEPDC1 (DEP domain containing 1)
- DEPDC1B (DEP domain containing 1B)
- DIAPH3 (diaphanous related formin 3)
- DLGAP5 (DLG associated protein 5)
- DNA2 (DNA replication helicase/nuclease 2)
- DTL (denticleless E3 ubiquitin protein ligase adapter)
- ECT2 (epithelial cell transforming 2)
- ERCC6L (ERCC excision repair 6 like DNA helicase)
- ESCO2 (establishment of sister chromatid cohesion N-acetyltransferase 2)
- EXO1 (exonuclease 1)
- FANCD2 (FA complementation group D2)
- FANCI (FA complementation group I)
- GINS1 (GINS complex subunit 1)
- GINS2 (GINS complex subunit 2)
- GINS4 (GINS complex subunit 4)
- GTSE1 (G2 and S-phase expressed 1)
- HELLS (helicase, lymphoid specific)
- HJURP (Holliday junction recognition protein)
- HMMR (hyaluronan mediated motility receptor)
- KIF11 (kinesin family member 11)
- KIF14 (kinesin family member 14)
- KIF15 (kinesin family member 15)
- KIF18A (kinesin family member 18A)
- KIF18B (kinesin family member 18B)
- KIF20B (kinesin family member 20B)
- KIF23 (kinesin family member 23)
- KIF2C (kinesin family member 2C)
- KIF4A (kinesin family member 4A)
- KNL1 (kinetochore scaffold 1)
- KNTC1 (kinetochore associated 1)
- MAD2L1 (mitotic arrest deficient 2 like 1)
- MCM10 (minichromosome maintenance 10 replication initiation factor)
- MCM4 (minichromosome maintenance complex component 4)
- MCM8 (minichromosome maintenance 8 homologous recombination repair factor)
- MELK (maternal embryonic leucine zipper kinase)
- MKI67 (marker of proliferation Ki-67)
- MND1 (meiotic nuclear divisions 1)
- NCAPG (non-SMC condensin I complex subunit G)
- NCAPG2 (non-SMC condensin II complex subunit G2)
- NCAPH (non-SMC condensin I complex subunit H)
- NDC80 (NDC80 kinetochore complex component)
- NEIL3 (nei like DNA glycosylase 3)
- NEK2 (NIMA related kinase 2)
- NUF2 (NUF2 component of NDC80 kinetochore complex)
- NUP155 (nucleoporin 155)
- NUSAP1 (nucleolar and spindle associated protein 1)
- ORC1 (origin recognition complex subunit 1)
- PARPBP (PARP1 binding protein)
- PCLAF (PCNA clamp associated factor)
- PLK4 (polo like kinase 4)
- POLE2 (DNA polymerase epsilon 2, accessory subunit)
- POLQ (DNA polymerase theta)
- PRC1 (protein regulator of cytokinesis 1)
- PRR11 (proline rich 11)
- RAD51 (RAD51 recombinase)
- RAD51AP1 (RAD51 associated protein 1)
- RRM2 (ribonucleotide reductase regulatory subunit M2)
- SGO1 (shugoshin 1)
- SGO2 (shugoshin 2)
- SHCBP1 (SHC binding and spindle associated 1)
- SKA1 (spindle and kinetochore associated complex subunit 1)
- SKA3 (spindle and kinetochore associated complex subunit 3)
- SMC4 (structural maintenance of chromosomes 4)
- SPC24 (SPC24 component of NDC80 kinetochore complex)
- STIL (STIL centriolar assembly protein)
- TICRR (TOPBP1 interacting checkpoint and replication regulator)
- TOP2A (DNA topoisomerase II alpha)
- TPX2 (TPX2 microtubule nucleation factor)
- TROAP (trophinin associated protein)
- TTF2 (transcription termination factor 2)
- TTK (TTK protein kinase)
- UHRF1 (ubiquitin like with PHD and ring finger domains 1)
- WDHD1 (WD repeat and HMG-box DNA binding protein 1)
- WDR76 (WD repeat domain 76)
